# KLF12 (KLF transcription factor 12) (part 3 of 3)

Organism: Homo sapiens
Source: UniBind robust binding sites
Method: ChIP-seq peaks with a well-placed motif match, within 1000 bases of a transcription start site; from most of the collection's experiments

Genes with a site, most supported first, continued:
ADM2 NCAPH2 LMF2 SCO2 SYCE3 CHKB CHKB-DT ARSA ENSG00000289244 ENSG00000251322 CRBN SETMAR BHLHE40 ARL8B EDEM1 AC026202.2 AC026202.3 SETD5 THUMPD3-AS1 MTMR14 BRPF1 OGG1 TADA3 ARPC4 ARPC4-TTLL3
TTLL3 AC022007.1 IRAK2 TATDN2 ENSG00000272410 ENSG00000289763 SEC13 TAMM41 SYN2 MKRN2 CAND2 HDAC11 HDAC11-AS1 XPC LSM3 SLC6A6 NR2C2 FGD5-AS1 RBSN ENSG00000289750 CAPN7 COL6A4P1 SH3BP5 HACL1 BTD
ANKRD28 AC090945.1 DPH3 OXNAD1 TBC1D5 LOC105376975 RAB5A EFHB KAT2B SGO1 ENSG00000231304 ENSG00000223791 THRB ENSG00000228791 ENSG00000265028 ENSG00000272554 RARB NGLY1 AZI2 ZCWPW2 ENSG00000283563 TGFBR2 OSBPL10 ZNF860 GPD1L
DYNC1LI1 CNOT10 GLB1 TMPPE CRTAP FBXL2 LOC124909362 UBP1 PDCD6IP PDCD6IP-DT STAC MLH1 EPM2AIP1 LRRFIP2 ENSG00000290046 PLCD1 ACAA1 OXSR1 XYLB ACVR2B ACVR2B-AS1 CSRNP1 AC092053.2 SLC25A38 AC104850.2
EIF1B ENTPD3-AS1 ENSG00000223797 ZNF621 CTNNB1 ULK4 SS18L2 SEC22C ENSG00000289558 NKTR HHATL SNRK ANO10 ABHD5 AC006058.3 TCAIM AC104187.1 ZNF852 ENSG00000186448 ENSG00000233509 ZNF501 EXOSC7 ZDHHC3 TMEM158 LARS2
LIMD1 LZTFL1 AC099782.2 FYCO1 ENSG00000288717 CCDC12 NBEAL2 PTPN23 PTPN23-DT SCAP CSPG5 SMARCC1 MIR1226 MAP4 NME6 ENSG00000289043 PLXNB1 ENSG00000164053 AC134772.1 SHISA5 PFKFB4 IP6K2 SLC25A20 ARIH2 ARIH2OS
P4HTM LOC124909376 WDR6 DALRD3 NDUFAF3 MIR191 IMPDH2 AC137630.3 QRICH1 ENSG00000290315 USP4 GPX1 RHOA TCTA ENSG00000290318 DAG1 APEH GMPPB RBM6 RBM5 SEMA3F MIR5787 GNAI2 IFRD2 HYAL3
NAA80 HYAL2 RASSF1 RASSF1-AS1 NPRL2 CYB561D2 ENSG00000272104 HEMK1 RBM15B DCAF1 TEX264 LOC124906237 ABHD14B ABHD14A-ACY1 ABHD14A ENSG00000272762 ACY1 DUSP7 POC1A TWF2-DT TWF2 WDR82 PHF7 BAP1 GLT8D1
SPCS1 STIMATE STIMATE-MUSTN1 SFMBT1 ENSG00000280417 PRKCD TKT DCP1A CHDH IL17RB ACTR8 SELENOK ENSG00000289063 CACNA2D3 ARHGEF3 APPL1 HESX1 ENSG00000174840 AC092418.2 DENND6A DENND6A-DT ABHD6 RPP14 HTD2 CFAP20DC
ENSG00000243295 THOC7 ATXN7 MAGI1 LRIG1 EOGT ENSG00000244513 UBA3 SHQ1 FAM86DP LINC02018 ROBO2 GBE1 CGGBP1 ZNF654 LOC128031834 ARL13B PROS1 ARL6 CRYBG3 ENSG00000282527 RIOX2 AC026100.1 CLDND1 CLDND1-AS1
CPOX ST3GAL6 ENSG00000239445 ENSG00000184220 TBC1D23 AC129803.1 NIT2 TMEM45A PCNP ZBTB11 ZBTB11-AS1 NXPE3 NFKBIZ ALCAM LINC01990 CIP2A DZIP3 PLCXD2 C3orf52 SLC35A5 ATG3 RMP64 NEPRO-AS1 USF3 GRAMD1C
ZDHHC23 AC128687.2 ZBTB20 AC026341.1 ENSG00000288896 AC092468.1 B4GALT4 GSK3B GSK3B-DT FSTL1 RABL3 GTF2E1 STXBP5L AC072026.2 KPNA1 LOC107984000 PARP9 DTX3L HSPBAP1 PDIA5 SEC22A HACD2 ENSG00000239523 CCDC14 ROPN1
ITGB5 SNX4 OSBPL11 FAM86JP LINC02614 AC092903.2 ALG1L1P SLC41A3 SLC41A3-AS1 KLF15 ZXDC TXNRD3 CHCHD6 PLXNA1 MCM2 TPRA1 SEC61A1 RNU2-37P RUVBL1-AS1 RUVBL1 GATA2 ENSG00000244300 RPN1 RAB7A ACAD9
ACAD9-DT RAB43 HMCES AC137695.3 EFCAB12 TMCC1 TMCC1-DT ENSG00000249846 FAM86HP ATP2C1 ASTE1 NEK11 NUDT16 NUDT16-DT DNAJC13 NPHP3 NPHP3-AS1 NPHP3-ACAD11 CDV3 RAB6B AMOTL2 MSL2 DZIP1L DBR1 ARMC8
NME9 FAIM MRPS22 SLC25A36 SPSB4 RASA2 RNF7 ENSG00000285558 ATP1B3 PLS1 TRPC1 AC072028.1 DIPK2A PLSCR4 HLTF HLTF-AS1 HPS3 WWTR1 WWTR1-AS1 COMMD2 RNF13 SERP1 EIF2A SIAH2 ENSG00000289005
P2RY1 AC117394.2 ENSG00000289885 RAP2B ARHGEF26 ARHGEF26-AS1 SLC33A1 ENSG00000284952 LOC105374174 TIPARP LINC00886 CCNL1 RNA5SP146 AC092944.1 MFSD1 AC080013.5 IQCJ-SCHIP1 IL12A IFT80 SMC4 TRIM59 TRIM59-IFT80 KPNA4 KRT8P12 PPM1L
ENSG00000260572 NMD3 PDCD10 SERPINI1 GOLIM4 AC069243.1 ENSG00000206120 TERC Telomerase-vert SEC62 FHL1P1 GPR160 PHC3 PRKCI SKIL EIF5A2 AC061708.1 TNIK ENSG00000279673 PLD1 FNDC3B TBL1XR1 PIK3CA ZNF639 MFN1
GNB4 RPL29P34 ACTL6A USP13 FXR1 ATP11B ENSG00000240063 DCUN1D1 MCCC1 B3GNT5 MCF2L2 SNHG33 YEATS2 PARL RPSAP31 ENSG00000283765 AP2M1 ABCF3 VWA5B2 PSMD2 FAM131A CLCN2 POLR2H MAGEF1 LOC107986163
VPS8 EHHADH MIR5588 MAP3K13 TMEM41A TMEM41A-DT IGF2BP2 TRA2B EIF4A2 AC112907.3 ENSG00000289971 RPL39L CLDN1 IL1RAP CCDC50 UTS2B PLAAT1 OPA1 EEF1A1P23 LINC02026 ATP13A3 ENSG00000233058 ENSG00000231770 TMEM44 ENSG00000229334
LSG1 LOC124909475 XXYLT1 ACAP2 PPP1R2 AC069213.1 SDHAP2 AC233280.1 TNK2 SDHAP1 PCYT1A RNF168 FBXO45 WDR53 PAK2 SENP5 ENSG00000289446 MELTF DLG1 DLG1-AS1 SDHAP4 RUBCN FYTTD1 LRCH3 DRC9
LMLN ENSG00000226435 ENSG00000291192 PIGG ZNF721 ATP5ME MYL5 PCGF3 PCGF3-AS1 ENSG00000289983 TMEM175 GAK IDUA MAEA UVSSA AC147067.1 SLBP TACC3 TMEM129 NSD2 NICOL1 ASPNAT POLN HAUS3 ENSG00000290263
ZFYVE28 CFAP99 RNF4 FAM193A ADD1 SLC75A1 ENSG00000249673 NOP14 GRK4 HTT HTT-AS RGS12 FAM86EP ENSG00000253917 TMEM128 ENSG00000289032 NSG1 MSX1 EVC PPP2R2C MAN2B2 LINC02481 KIAA0232 TBC1D14 AC097382.3
TADA2B CFAP184 GRPEL1 ENSG00000245468 ABLIM2 ENSG00000290015 HTRA3 ACOX3 FAM86KP LOC105369250 FAM86MP AC105916.1 WDR1 RNA5SP155 ENSG00000289865 RAB28 NKX3-2 ENSG00000246095 CPEB2 CPEB2-DT FBXL5 ZBED11 ENSG00000288606 LAP3 NCAPG
DCAF16 LCORL SLIT2 DHX15 PI4K2B ZCCHC4 ANAPC4 SMIM20 RBPJ TBC1D19 LINC02506 RELL1 PGM2 KLF3 ENSG00000231160 FAM114A1 MIR574 WDR19 ENSG00000249207 RFC1 UGDH UGDH-AS1 SMIM14 SMIM14-DT UBE2K
PDS5A N4BP2 ENSG00000205794 APBB2 UCHL1 UCHL1-DT LIMCH1 ATP8A1 ENSG00000260519 COMMD8 LOC107986277 NIPAL1 CNGA1 TEC SLAIN2 OCIAD1 SGCB SPATA18 SNORA26 DANCR LOC107986281 MIR4449 RASL11B KDR SRD5A3
ENSG00000288695 TMEM165 SRD5A3-AS1 CLOCK ENSG00000272969 NMU EXOC1 AASDH ENSG00000269921 PAICS PPAT SPMAP2L HOPX REST IGFBP7 IGFBP7-AS1 AC111197.1 UBA6 UBA6-DT UTP3 RUFY3 GRSF1 MOB1B MOB1B-AS1 DCK
ENSG00000250339 CXCL3 MTHFD2L AC093677.2 EREG AREG RCHY1 THAP6 CDKL2 G3BP2 USO1 NAAA SCARB2 FAM47E STBD1 ENSG00000289515 CCNI ENSG00000289496 CCNG2 CNOT6L ENSG00000289379 MRPL1 ANXA3 PAQR3 ENSG00000249307
PRDM8 RASGEF1B ENSG00000284516 HNRNPD ENSG00000272677 HNRNPDL SEC31A THAP9 THAP9-AS1 LIN54 COPS4 COQ2 HPSE ABRAXAS1 NKX6-1 CDS1 MAPK10 PTPN13 C4orf36 AFF1 KLHL8 PKD2 AC131944.1 ENSG00000289034 ABCG2
PPM1K PPM1K-DT HERC3 CCSER1 PDLIM5 BMPR1B ENSG00000249599 STPG2 RAP1GDS1 ENSG00000214559 ENSG00000289532 METAP1 DNAJB14 PPP3CA PPP3CA-DT MANBA UBE2D3 ENSG00000246560 CISD2 SLC9B1 CENPE TET2 GSTCD INTS12 PAPSS1
SGMS2 CYP2U1 CYP2U1-AS1 RPL34 RPL34-DT COL25A1 COL25A1-DT SEC24B SEC24B-AS1 MCUB GAR1 GAR1-DT FAM241A AP1AR ENSG00000260526 ZGRF1 LARP7 ANK2 UGT8 SNHG8 SNORA24 PRSS12 ENSG00000291201 USP53 ENSG00000178636
PDE5A QRFPR ANXA5 CCNA2 TRPC3 TRPC3-AS1 BLTP1 SPRY1 ANKRD50 PLK4 MFSD8 ABHD18 LARP1B PGRMC2 ELF2 ENSG00000288785 RAB33B RAB33B-AS1 ENSG00000145391 ELMOD2 TBC1D9 ENSG00000273472 USP38 USP38-DT SMARCA5
OTUD4 ENSG00000151611 ARHGAP10 NR3C2 ENSG00000287292 DCLK2 LRBA SH3D19 FBXW7 MIR4453HG MIR4453 ARFIP1 TIGD4 TRIM2 ENSG00000288637 MND1 GUCY1B1 PDGFC ENSG00000250622 PPID FAM218A TMEM192 MSMO1 SH3RF1 HPF1
ENSG00000198948 AADAT GALNT7 GALNT7-DT HMGB2 ENSG00000288728 WDR17 SPATA4 SPCS3 SPCS3-AS1 ENSG00000289149 NEIL3 AGA ING2 ING2-DT STOX2 ENSG00000271538 CASP3 PRIMPOL CENPU SLC25A4 SNX25 LRP2BP ANKRD37 UFSP2
CFAP96 PDLIM3 CYP4V2 FLJ38576 FRG1 FRG1-DT PLEKHG4B SDHA CCDC127 ENSG00000286001 ENSG00000248925 PDCD6 PDCD6-AHRR SLC9A3-OT1 ENSG00000225138 CEP72 ENSG00000249650 BRD9 TRIP13 AC116351.2 SLC12A7 ENSG00000279908 LPCAT1 ENSG00000271119 ENSG00000291055
ENSG00000188002 SDHAP3 IRX4 ENSG00000249116 ICE1 ICE1-DT MED10 ENSG00000287031 NSUN2 SRD5A1 TENT4A MTRR FASTKD3 LINC02226 MIR4458HG AC091965.1 CCT5 ATPSCKMT CMBL MARCHF6 MARCHF6-DT ROPN1L ENSG00000250600 ANKRD33B ENSG00000250106
DNAH5 TRIO OTULINL OTULIN OTULIN-DT ANKH ENSG00000272057 RETREG1 AC022113.1 MYO10 BASP1 BASP1-AS1 PDZD2 GOLPH3 ENSG00000272086 MTMR12 SUB1 AMACR ENSG00000289791 RAI14 TTC23L TTC23L-AS1 RAD1 BRIX1 DNAJC21
SKP2 LMBRD2 NADK2 CPLANE1 CPLANE1-AS1 NUP155 WDR70 EGFLAM LIFR LIFR-AS1 MIR3650 OSMR ENSG00000249740 RICTOR ENSG00000289196 PTGER4 ENSG00000289540 TTC33 PRKAA1 ENSG00000288911 RPL37 OXCT1 ENSG00000248668 RIMOC1 FBXO4
ZBTB35 NIM1K HMGCS1 TMEM267 AC114956.3 C5orf34 AC114956.1 NNT ENSG00000248092 EMB PELO ITGA1 NDUFS4 PLPP1 SLC38A9 IL6ST IL6ST-DT MIER3 GPBP1 ENSG00000289152 PLK2 PDE4D PDE4D-AS1 ELOVL7 SMIM15
ENSG00000251279 KIF2A ENSG00000288643 SHISAL2B NLN SGTB ERBIN ENSG00000269961 MAST4 ENSG00000229666 PIK3R1 CCNB1 AC010273.2 CENPH ENSG00000280187 KGD4 CDK7 AK6 RAD17 TAF9 OCLN BDP1 MAP1B ENSG00000285804 MRPS27
FCHO2 ENSG00000272081 ARHGEF28 ENC1 HEXB FAM169A ENSG00000271714 ANKRD31 CERT1 POLK POC5 F2R ENSG00000225407 F2RL1 ENSG00000289924 AGGF1 ENSG00000285000 WDR41 TBCA AC108482.2 ARSB HOMER1 SERINC5 ENSG00000288741 ZFYVE16
ENSG00000289317 FAM151B FAM151B-DT ANKRD34B SSBP2 ATG10 RASA1 POLR3G MBLAC2 LYSMD3 ENSG00000289274 MIR2277 ENSG00000287180 ARB2A ARB2A-DT MCTP1 RFESD ELL2 AC104123.1 CAST LNPEP AC009126.1 RIOK2 AC008883.3 CHD1
FAM174A FAM174A-DT SLCO4C1 PAM GIN1 PPIP5K2 MACIR NUDT12 FBXL17 ENSG00000286503 ENSG00000272523 ENSG00000289260 PJA2 MAN2A1 TSLP WDR36 AC008572.1 CAMK4 STARD4 STARD4-AS1 EPB41L4A EPB41L4A-DT APC REEP5 DCP2
TRIM36 FEM1C TMED7 TMED7-TICAM2 ATG12 AP3S1 SEMA6A SEMA6A-AS2 DMXL1 ENSG00000249494 TNFAIP8 LOX SNX2 SNX24 PPIC ENSG00000249996 CEP120 ALDH7A1 LMNB1 LMNB1-DT SLC12A2 SLC12A2-DT FBN2 SLC27A6 ISOC1
CHSY3 HINT1 LYRM7 CDC42SE2 RAPGEF6 FNIP1 ENSG00000273217 ENSG00000279584 P4HA2 SLC22A4 SLC22A5 MIR3936HG IRF1 KIF3A SEPTIN8 SHROOM1 GDF9 UQCRQ AFF4 AFF4-DT C5orf15 VDAC1 AC008608.2 TCF7 PPP2CA
MIR3661 ENSG00000270177 ENSG00000272772 CDKL3 UBE2B ENSG00000273345 JADE2 CAMLG DDX46 PCBD2 ENSG00000279799 SMAD5 ENSG00000274934 ENSG00000275646 ENSG00000277524 CDC23 KDM3B REEP2 EGR1 ENSG00000289267 ETF1 ENSG00000289155 HSPA9 CTNNA1 CTNNA1-AS1
SIL1 ENSG00000280987 SNHG4 SPATA24 DNAJC18 STING1 UBE2D2 PURA LOC124900193 CYSTM1 PFDN1 ANKHD1 ANKHD1-EIF4EBP3 APBB3 SLC35A4 MIR6831 TMCO6 WDR55 HARS2 HARS1 TAF7 ENSG00000288095 DIAPH1 ENSG00000228737 RELL2
HDAC3 FCHSD1 DELE1 RNF14 NDFIP1 ARHGAP26 NR3C1 PRELID2 SH3RF2 GRXCR2 DPYSL3 JAKMIP2 FBXO38 ENSG00000247199 ADRB2 ABLIM3 GRPEL2 ENSG00000285736 PCYOX1L ENSG00000253618 CSNK1A1 HMGXB3 TIGD6 TCOF1 RPS14
ENSG00000254333 TNIP1 ENSG00000289970 GM2A G3BP1 ATOX1 LOC100652758 MFAP3 FAM114A2 GALNT10 LARP1 CNOT8 GEMIN5 HAVCR2 MED7 CYFIP2 ENSG00000253653 ADAM19 SOX30 C5orf52 THG1L LSM11 ADRA1B CCNJL CCNG1
ENSG00000254186 MAT2B PANK3 SPDL1 RANBP17 FBXW11 ENSG00000288799 STK10 UBTD2 NEURL1B ERGIC1 ATP6V0E1 CREBRF CPEB4 CPLX2 AC139493.2 KIAA1191 NOP16 HIGD2A RNF44 CDHR2 GPRIN1 TSPAN17 UIMC1 FGFR4
NSD1 MXD3 GRK6 DBN1 PDLIM7 TMED9 B4GALT7 N4BP3 RMND5B NHP2 ENSG00000289726 PHYKPL CLK4 ZNF354A ZNF354B RUFY1 HNRNPH1 CANX HMGB3P22 MAML1 MGAT4B SQSTM1 MRNIP MRNIP-DT RNF130
RASGEF1C MAPK9 MAPK9-DT GFPT2 CNOT6 FLT4 MGAT1 ENSG00000280161 ZFP62 TRIM41 ENSG00000233937 TRIM52 ENSG00000248275 DUSP22 ENSG00000287265 EXOC2 ENSG00000271727 SERPINB6 LINC01011 NQO2 NQO2-AS1 RIPK1 ENSG00000272277 BPHL TUBB2A
TUBB2B PSMG4 PXDC1 AL138831.2 ENSG00000288904 CDYL CDYL-AS1 RPP40 LYRM4-AS1 FARS2 LYRM4 AL031123.2 AL139095.5 SSR1 DSP DSP-AS1 SNRNP48 BLOC1S5 BLOC1S5-TXNDC5 EEF1E1 LOC105374910 ENSG00000265818 TFAP2A-AS2 PAK1IP1 C6orf52
TMEM14C TMEM14B TMEM14B-DT ENSG00000272162 SYCP2L ELOVL2 ELOVL2-AS1 SMIM13 TMEM170B HIVEP1 GFOD1 SIRT5 NOL7 ENSG00000261071 MCUR1 RNF182 ENSG00000271888 JARID2 JARID2-AS1 CAP2 FAM8A1 ENSG00000286885 NUP153 ENSG00000272269 TPMT
KDM1B ID4 MBOAT1 ENSG00000227803 E2F3 KIAA0319 TDP2 ACOT13 C6orf62 LINC02828 ENSG00000288851 CARMIL1 LINC02980 H2BC6 ENSG00000283064 H4C8 ENSG00000289447 HCG11 HMGN4 LINC00240 GUSBP2 H2BC11 ZNF391 ZNF184 AL021918.5
ENSG00000226314 ZSCAN9 PGBD1 ZKSCAN3 TRIM27 GABBR1 AL645939.4 AL645939.5 PPP1R11 TRIM26 HLA-L TRIM39 HCG18 ENSG00000270604 RPP21 PRR3 GNL1 ABCF1 ENSG00000290047 MRPS18B PPP1R10 ATAT1 C6orf136 NRM MDC1
TUBB FLOT1 ENSG00000272273 GTF2H4 ENSG00000288473 VARS2 PSORS1C1 TCF19 CCHCR1 HLA-C ENSG00000288813 HCP5 ENSG00000233902 NFKBIL1 ATP6V1G2 ATP6V1G2-DDX39B PRRC2A ENSG00000289375 APOM BAG6 CSNK2B GPANK1 ENSG00000263020 ABHD16A DDAH2
CLIC1 VWA7 VARS1 HSPA1B ENSG00000289829 SKIC2 NELFE GPSM3 TAP1 PSMB9 LINC03219 ENSG00000289559 BRD2 HCG25 ENSG00000289975 B3GALT4 RGL2 ENSG00000289100 TAPBP DAXX KIFC1 PHF1 ZBTB9 ENSG00000274259 BAK1
LEMD2 GRM4 SMIM29 SMIM29-AS1 NUDT3 ILRUN ILRUN-AS1 ANKS1A SCUBE3 ZNF76 PPARD FANCE RPL10A TEAD3 FKBP5 CLPSL2 LHFPL5 SRPK1 MAPK14 MAPK13 KCTD20 PXT1 STK38 CDKN1A DINOL
C6orf89 MTCH1 PIM1 TBC1D22B TMEM217 TMEM217B RNF8 CCDC167 ZFAND3 ZFAND3-DT BTBD9 SAYSD1 KCNK5 MOCS1 TUBBP9 NFYA OARD1 LINC01276 FOXP4 FOXP4-AS1 TFEB ENSG00000124593 FRS3 PRICKLE4 BYSL
MED20 ENSG00000288721 C6orf132 TRERF1 UBR2 ATP6V0CP3 TBCC PEX39 CNPY3 ENSG00000287825 CUL7 TTBK1 CRIP3 ZNF318 ENSG00000287055 ABCC10 DLK2 TJAP1 POLR1C LRRC73 YIPF3 MAD2L1BP GTPBP2 RSPH9 VEGFA
AL136131.3 HSP90AB1 SLC35B2 SUPT3H ENPP5 CYP39A1 SLC25A27 TNFRSF21 CD2AP ENSG00000270761 CENPQ MMUT EFHC1 PAQR8 TRAM2 TRAM2-AS1 TMEM14A GSTA4 RN7SK LRRC1 LRRC1-DT SACK1B HMGCLL1 DST ENSG00000231441
BEND6 KIAA1586 ZNF451 RAB23 PRIM2 PHF3 LMBRD1 SDHAF4 OGFRL1 KHDC1 EEF1A1 SLC17A5 CDC50A TMEM30A-DT SENP6 PHIP AL356776.2 HMGN3 HMGN3-AS1 TTK BCKDHB TENT5A IBTK TPBG ENSG00000286875
UBE3D ME1 PRSS35 SNAP91 RIPPLY2 AL139232.1 MRAP2 TBX18 NT5E SNX14 SYNCRIP ENSG00000271793 SNHG5 ZNF292 LOC124901355 ENSG00000111850 SLC35A1 ORC3 RARS2 AKIRIN2 RNGTT ENSG00000280277 ENSG00000289931 PNRC1 PNRC1-DT
SRSF12 PM20D2 PM20D2-AS1 UBE2J1 ANKRD6 CASP8AP2 UFL1 ENSG00000233797 GPR63 KLHL32 MMS22L MIR2113HG FAXC USP45 ASCC3 ENSG00000260000 HACE1 ENSG00000271099 POPDC1 POPDC1-AS1 PREP ENSG00000286084 ATG5 CRYBG1 AL356859.1
MTRES1 BEND3 PDSS2 SOBP SEC63 ENSG00000272476 OSTM1 SNX3 ENSG00000286562 AFG1L ENSG00000287044 FOXO3 ARMC2 SESN1 CEP57L1 SMPD2 PPIL6 MICAL1 ZBTB24 ZBTB24-DT GPR6 WASF1 CDC40 CDK19 AMD1
GTF3C6 SLC16A10 REV3L TRAF3IP2-AS1 FYN FYN-DT NT5DC1 LOC124901385 DSE KPNA5 RFX6 DCBLD1 GOPC CEP85L ASF1A MCM9 AL137009.1 FAM184A MAN1A1 AL078600.1 SERINC1 PKIB ENSG00000279114 RNF217 RNF217-AS1
HEY2 HEY2-AS1 NCOA7 HINT3 CENPW RNF146 EPB41L2 AKAP7 CCN2 LINC01013 MOXD1 STX7 ENSG00000223586 TBPL1 LOC128092253 SGK1 HBS1L LOC124901405 MAP7 MAP7-AS1 MAP3K5 PEX7 IFNGR1 TNFAIP3 ENSG00000237499
PERP ARFGEF3 HEBP2 ENSG00000215878 LOC124900217 CCDC28A CCDC28A-AS1 REPS1 HECA ENSG00000234147 ADGRG6 HIVEP2 ENSG00000232618 LTV1 PLAGL1 STX11 UTRN FBXO30 EPM2A-DT RAB32 STXBP5 STXBP5-AS1 SAMD5 PPIL4 GINM1
KATNA1 LATS1 LOC645967 PCMT1 LRP11 RAET1E-AS1 ULBP1 RAET1K ULBP3 PPP1R14C PLEKHG1 AL450344.3 MTHFD1L AKAP12 DCPH1 RMND1 MTRF1L CNKSR3 LOC101928868 ENSG00000288520 SCAF8 TIAM2 TFB1M ARID1B TMEM242
ENSG00000271040 AL117344.2 SNX9 SYNJ2 SERAC1 GTF2H5 TMEM181 DYNLT1 EZR EZR-AS1 LINC02901 RSPH3 TAGAP-AS1 SOD2 WTAP ACAT2 SOD2-OT1 MRPL18 TCP1 IGF2R PACRG PRKN QKI ENSG00000270419 ENSG00000112541
MPC1 ENSG00000261420 RPS6KA2 RNASET2 CEP43 Z94721.1 ENSG00000272980 Z94721.3 AFDN LINC01558 WDR27 C6orf120 ENSG00000285733 PHF10 ERMARD DYNLT2 LOC102724511 LOC105378153 FAM120B PDCD2 LINC03014 LINC03015 FAM20C LOC105375118 SUN1
GET4 ADAP1 COX19 GPR146 AC073957.2 CHLSN ZFAND2A ZFAND2A-DT INTS1 MAFK PSMG3 PSMG3-AS1 SNX8 TTYH3 GNA12 SDK1 AC072054.1 RNF216P1 RBAKDN WIPI2 ACTB AC006483.2 ENSG00000235944 ENSG00000291099 AC004895.1
USP42 CYTH3 FAM220A SMIM10L3 RAC1 ZDHHC4 C1GALT1 MIOS ENSG00000272894 GLCCI1 ICA1 ENSG00000229970 ENSG00000244239 THSD7A VWDE SCIN LOC107986768 ARL4A CRPPA TSPAN13 ITGB8 ITGB8-AS1 SP4 ENSG00000290069 DNAH11
CDCA7L HYCC1 KLHL7 ENSG00000230658 ENSG00000289109 CCDC126 FAM221A AC006026.3 OSBPL3 CYCS SPMIP4 ENSG00000288962 NFE2L3 CBX3 HNRNPA2B1 SNX10 LINC02981 SKAP2 HOXA1 HOTAIRM1 ENSG00000276528 HOXA10 HOXA13 ENSG00000243766 ENSG00000276609
WIPF3 SCRN1 ENSG00000227014 PLEKHA8 ZNRF2 NOD1 AVL9 LSM5 ENSG00000237004 KBTBD2 RP9P FKBP9 NT5C3A BBS9 ENSG00000228015 BMPER HERPUD2 HERPUD2-AS1 EEPD1 ANLN MATCAP2 EPDR1 STARD3NL ENSG00000231916 RALA
AC004837.4 CDK13 ENSG00000259826 STK17A BLVRA MRPS24 UBE2D4 DBNL ENSG00000288746 POLM POLD2 GCK YKT6 TMED4 AC004938.2 OGDH ZMIZ2 PPIA H2AZ2 H2AZ2-DT SNHG15 CCM2 NACAD FASTKD4 HUS1
UPP1 FIGNL1 ENSG00000290114 ENSG00000280890 VOPP1 NIPSNAP2 CCT6A PSPH ENSG00000239985 CCT6A3P CCT6P1 LINC03006 CCT6A2P VKORC1L1 GUSB ASL CRCP ENSG00000290090 TPST1 LINC00174 LINC03011 KCTD7 ENSG00000284461 LOC100996437 ENSG00000289015
RABGEF1 AC027644.3 ENSG00000289177 GTF2IRD1P1 ENSG00000291153 PMS2P4 AUTS2 CT66 NSUN5 FZD9 BAZ1B BCL7B TBL2 VPS37D STX1A ABHD11 METTL27 LIMK1 EIF4H RFC2 GTF2I HIP1 POR MIR4651 TMEM120A
PTPN12 RSBN1L APTR MAGI2-AS3 SEMA3C PCLO CROT TP53TG1 ENSG00000273623 ENSG00000276185 RUNDC3B DBF4 SLC25A40 SRI AC003991.1 STEAP2 STEAP2-AS1 AKAP9 CYP51A1 CYP51A1-AS1 LRRD1 PEX1 RBM48 PPP1R9A PON2
DYNC1I1 SLC25A13 SDHAF3 ASNS BHLHA15 TECPR1 BAIAP2L1 NPTX2 ENSG00000288889 TRRAP SMURF1 ARPC1A ENSG00000284292 LOC105375421 ARPC1B ATP5MF ATP5MF-PTCD1 TAF6 CNPY4 MBLAC1 AC073842.2 LAMTOR4 ENSG00000288976 STAG3 GPC2
PMS2P1 ENSG00000272752 ENSG00000290682 ZCWPW1 MEPCE PPP1R35 PPP1R35-AS1 NYAP1 AC092849.3 AGFG2 LRCH4 FBXO24 MOSPD3 GNB2 POP7 EPHB4 SLC12A9 SLC12A9-AS1 SRRT UFSP1 AP1S1 FIS1 ENSG00000232445 IFT22 ORAI2
ALKBH4 LRWD1 MIR5090 FBXL13 ARMC10 DPY19L2P2 ENSG00000228393 SRPK2 PUS7 ATXN7L1 SYPL1 NAMPT NAMPT-AS1 CCDC71L PRKAR2B HBP1 DUS4L COG5 DUS4L-BCAP29 BCAP29 AC004839.2 ENSG00000233705 CBLL1 CBLL1-AS1 DLD
LAMB1 NRCAM PNPLA8 IMMP2L DOCK4 ZNF277 IFRD1 LOC128031837 ENSG00000288640 TMEM168 SMIM30 ENSG00000289630 MDFIC TES ENSG00000279086 CAV1 MET CAPZA2 CTTNBP2 CPED1 FAM3C IQUB NDUFA5 TMEM229A AC006148.1
GPR37 ZNF800 SND1 ENSG00000240790 ENSG00000292309 RBM28 RNU7-27P IMPDH1 HILPDA HILPDA-AS1 ENSG00000273184 METTL2B ENSG00000242588 ENSG00000273270 CALU KCP IRF5 TNPO3 TPI1P2 AHCYL2 SMKR1 UBE2H ENSG00000244036 ZC3HC1 TMEM209
SSMEM1 CEP41 COPG2 AC234644.2 LINC-PINT MKLN1 MKLN1-AS SLC35B4 WDR91 STRA8 CNOT4 STMP1 MTPN CREB3L2 TRIM24 ZC3HAV1 IFT56 LUC7L2 FMC1 FMC1-LUC7L2 AC083880.1 MKRN1 DENND2A ENSG00000285904 NDUFB2
NDUFB2-AS1 CASP2 ENSG00000231840 ZYX FAM131B-AS2 TCAF1 CNTNAP2 CUL1 AC005229.4 EZH2 ENSG00000286171 AC073140.2 PDIA4 ZNF786 ZNF398 ZNF425 RN7SL521P ZNF282 ZNF783 LOC155060 AC073314.1 ZNF746 ZNF767P KRABD3 ZNF862
REPIN1 ZNF775 ABCB8 SLC4A2 FASTK GBX1 NUB1 PRKAG2 ENSG00000239911 GALNT11 Metazoa_SRP KMT2C FABP5P3 LINC01003 XRCC2 INSIG1 INSIG1-DT RBM33 RBM33-DT AC009403.2 RNF32 RNF32-DT LMBR1 MNX1 ENSG00000243479
UBE3C DNAJB6 NCAPG2 ESYT2 DYNC2I1 AC004863.1 VIPR2 ZNF596 ENSG00000223508 AC004908.2 TDRP ERICH1 CLN8 CLN8-AS1 KBTBD11-OT1 ARHGEF10 KBTBD11 KBTBD11-AS1 ENSG00000289036 AGPAT5 ENSG00000249898 CLDN23 ERI1 PPP1R3B ENSG00000248538
MSRA ENSG00000260093 AC034111.2 SOX7 ENSG00000253695 PINX1 XKR6 MTMR9 AF131216.4 TDH-AS1 ENSG00000269954 GATA4 NEIL2 FDFT1 AC069185.1 FAM86B1 AC145124.1 LONRF1 TRMT9B DLC1 C8orf48 TUSC3 ZDHHC2 VPS37A CNOT7
MTMR7 SLC7A2 PDGFRL MTUS1 MTUS1-DT PCM1 ASAH1 ENSG00000245281 SH2D4A CSGALNACT1 LPL FHIP2B HR HRURF POLR3D MIR320A SLC39A14 PPP3CC SORBS3 CCAR2 LOC105379321 RHOBTB2 LOC254896 ENSG00000284956 TNFRSF10D
LOXL2 ENTPD4 ENSG00000253390 SLC25A37 AC107373.2 AC107373.3 DOCK5 ENSG00000287185 KCTD9 CDCA2 PPP2R2A BNIP3L SDAD1P1 DPYSL2 PNMA2 TRIM35 PTK2B EPHX2 ELP3 ZNF395 EXTL3 EXTL3-AS1 INTS9 HMBOX1 SARAF
AC044849.1 DCTN6 DCTN6-DT GTF2E2 GSR WRN PURG MAK16 ZNF703 ERLIN2 LOC102723701 RAB11FIP1 EIF4EBP1 ASH2L DDHD2 AC084024.4 NSD3 AC087623.2 ADAM9 TM2D2 GOLGA7 GPAT4 ENSG00000253133 ANK1 KAT6A
AP3M2 AC103724.3 IKBKB IKBKB-DT POLB VDAC3 THAP1 ENSG00000286837 RNF170 HOOK3 MIR4469 FNTA HGSNAT ASNSP1 ENSG00000254348 SPIDR CEBPD MCM4 PRKDC PCMTD1 ENSG00000228801 TCEA1 LYPLA1 TGS1 TMEM68
RPS20 SNORD54 ENSG00000253603 CHCHD7 PLAG1 BPNT2 SDCBP TOX-DT TOX RAB2A ENSG00000251396 AC068389.1 CHD7 ASPH MIR4470 GGH ARMC1 RRS1 RRS1-DT MYBL1 VCPIP1 C8orf44-SGK3 SGK3 CSPP1 COPS5
ARFGEF1 ARFGEF1-DT MSC MSC-AS1 KCNB2 TERF1 UBE2W ENSG00000258677 ENSG00000286113 GDAP1 AC103952.1 ZC2HC1A ENSG00000286675 HEY1 LINC01607 MRPS28 TPD52 MIR5708 ZNF704 IMPA1 CHMP4C LRRCC1 CA13 ENSG00000258256 CA2
ENSG00000253549 WWP1 WWP1-AS1 RMDN1 CPNE3 OSGIN2 C8orf88 OTUD6B OTUD6B-AS1 RUNX1T1 TRIQK PDP1 MIR378D2HG MIR378D2 VIRMA VIRMA-DT DPY19L4 NDUFAF6 CCNE2 TP53INP1 PLEKHF2 CFAP418 CFAP418-AS1 MTERF3 PTDSS1
SDC2 CPQ MTDH AP002982.2 NIPAL2 STK3 OSR2 AC016877.3 VPS13B VPS13B-DT POLR2K RNF19A PABPC1 YWHAZ ZNF706 RRM2B ENSG00000246263 UBR5 KLF10 ENSG00000253669 AZIN1 ENSG00000253320 ENSG00000289653 ATP6V1C1 AP003550.1
SLC25A32 DCAF13 LRP12 ZFPM2 OXR1 ENSG00000253582 SYBU ENSG00000248050 RAD21 RAD21-AS1 MIR3610 DSCC1 TBC1D31 ZHX1 NTAQ1 ATAD2 FBXO32 FAM91A1 TMEM65 RNF139 RNF139-DT SQLE SQLE-DT NSMCE2 WASHC5
MYC CYRIB ENSG00000253720 ASAP1 DNAAF11 NDRG1 ST3GAL1 ENSG00000261220 ENSG00000289050 ZFAT AC083843.2 ENSG00000289405 CHRAC1 PTK2 DENND3 DENND3-AS1 TSNARE1 AC134682.1 ARC THEM6 LNCOC1 AC108002.1 ZFP41 ENSG00000264668 GLI4
ZNF696 ENSG00000272172 RHPN1 RHPN1-AS1 ZC3H3 RN7SKP175 AC067930.8 PYCR3 GFUS ZNF623 MAPK15 SACK1H IQANK1 MIR4664 SCRIB PUF60 ENSG00000287222 NRBP2 PLEC PARP10 SHARPIN MAF1 MROH1 FBXL6 SLC52A2
ADCK5 MIR6849 MIR1234 VPS28 TONSL KIFC2 TMEM276-ZFTRAF1 TMEM276 PPP1R16A RECQL4 LRRC14 C8orf82 ARHGAP39 ZNF251 RPL8 MIR6850 ZNF517 ZNF7 COMMD5 ZNF250 ZNF252P-AS1 ZNF252P C8orf33 ZNG1A KANK1
SMARCA2 PUM3 ENSG00000289552 RFX3 ENSG00000232104 ENSG00000288963 SLC1A1 RCL1 JAK2 PLGRKT RIC1 INCR1 BRD10 MIR4665 RANBP6 UHRF2 GLDC MAHAC NFIB TTC39B SNAPC3 CCDC171 CNTLN SH3GL2 SAXO1
RRAGA DENND4C ACER2 AL391834.3 MLLT3 FOCAD FOCAD-AS1 MTAP ENSG00000264545 CDKN2B ELAVL2 C9orf72 ACO1 DNAJA1 APTX B4GALT1 B4GALT1-AS1 CHMP5 BAG1 ENSG00000231991 UBAP2 RN7SKP114 ENSG00000288949 MYORG DNAI1
FAM219A SIGMAR1 LOC730098 AL162231.2 ENSG00000261215 DNAJB5 DNAJB5-DT VCP FANCG ATOSB UNC13B RUSC2 TESK1 ENSG00000288586 CCDC107 RMRP TPM2 CREB3 TLN1 MIR6853 GBA2 RGP1 GLIPR2 CLTA GNE
RNF38 ZCCHC7 LOC105376034 GRHPR POLR1E FBXO10 DCAF10 SLC25A51 SHB ENSG00000255872 ALDH1B1 PGM5P2 RNA5SP283 LINC01410 AL512625.3 ENSG00000184523 AL512625.2 ENSG00000232815 PIP5K1B PABIR1 ENTREP1 SMC5 ENSG00000268364 CARNMT1 NMRK1
OSTF1 RFK GCNT1 PRUNE2 VPS13A VPS13A-AS1 GNAQ CEP78 ENSG00000289440 TLE4 TLE1 TLE1-DT RASEF AL499602.1 IDNK UBQLN1 UBQLN1-AS1 QNG1 HNRNPK RMI1 AGTPBP1 NAA35 TUT7 CKS2 SECISBP2
GADD45G ENSG00000285907 SYK ROR2 SPTLC1 SUSD3 CARD19 LOC101927993 ENSG00000289031 MIRLET7A1HG ENSG00000158169 ZNF367 HABP4 CDC14B PRXL2C CTSV AL590705.1 ENSG00000254483 SUGT1P4-STRA6LP TDRD7 AL512590.3 TSTD2 NCBP1 ANP32B NANS
TRIM14 CORO2A TBC1D2 TGFBR1 SEC61B ALG2 AL359710.1 STX17 ENSG00000255145 TEX10 TMEFF1 RNF20 PGAP4 NIPSNAP3A SLC44A1 FSD1L RAD23B ENSG00000289987 KLF4 ELP1 ABITRAM TMEM245 PALM2AKAP2 TXN ECPAS
GNG10 UGCG SUSD1 PTBP3 KIAA1958 ENSG00000230185 INIP SNX30 SNX30-DT SLC31A2 WDR31 BSPRY HDHD3 ALAD POLE3 C9orf43 KIF12 CDK5RAP2 MEGF9 FBXW2 B3GALT9 PHF19 TRAF1 C5 CNTRL
RAB14 STOM LOC102723324 GGTA1 LHX6 PDCL RC3H2 NR6A1 OLFML2A WDR38 RPL35 ARPC5L RABEPK MAPKAP1 ZBTB43 RALGPS1 SLC2A8 LRSAM1 RPL12 NIBAN2 TTC16 PTRH1 TOR2A SH2D3C CDK9
MIR3960 MIR2861 ST6GALNAC6 ST6GALNAC6-1 PIP5KL1 EEIG1 SLC25A25 NAIF1 PTGES2 PTGES2-DT BBLN CIZ1 GOLGA2 SWI5 SLC27A4 URM1 CERCAM ODF2 GLE1 DYNC2I2 SET PKN3 ZDHHC12 ENSG00000223478 ZER1
TBC1D13 ENDOG SPOUT1 NUP188 DOLK SH3GLB2 MIGA2 CRAT PTPA AL161785.2 ENSG00000204055 LINC01503 AL353803.4 ASB6 PRRX2 TOR1B TOR1A ENSG00000288956 FUBP3 ABL1 LOC128092248 LAMC3 AIF1L AL157938.4 ENSG00000289000
PRRC2B POMT1 RAPGEF1 SETX GTF3C4 DDX31 AK8 SPACA9 TSC1 GFI1B MIR548AW GTF3C5 LOC105376306 RALGDS MED22 RPL7A SURF4 STKLD1 REXO4 CACFD1 SARDH VAV2 BRD3OS BRD3 RNU6ATAC
COL5A1 PPP1R26 CAMSAP1 ENSG00000238058 UBAC1 LINC02846 TMEM250 QSOX2 DNLZ SNAPC4 INPP5E SEC16A C9orf163 NOTCH1 NALT1 MIR4674 EGFL7 AGPAT2 DIPK1B SNHG7 TMEM141 ENSG00000272896 ENSG00000272679 RABL6 CCDC183-AS1
AJM1 PHPT1 ENSG00000288873 TRAF2 MIR4479 FBXW5 C8G ENSG00000284341 CLIC3 ENTPD2 MAN1B1 MAN1B1-DT LRRC26 SSNA1 ANAPC2 TPRN TMEM203 NDOR1 RNF229 TUBB4B NELFB EXD3 NOXA1 ENTPD8 NSMF
MRPL41 DPH7 EHMT1 ARRDC1-AS1 CACNA1B PLCXD1 GTPBP6 PPP2R3B AL732314.6 SLC25A6 ENSG00000169093 ENSG00000169084 ZBED1 CD99 TBL1X MSL3 ENSG00000282840 TCEANC RAB9A GPM6B GEMIN8 MOSPD2 FANCB PIGA CLTRN
ENSG00000285602 CA5BP1 CA5B ZRSR2 AP1S2 ENSG00000289237 RBBP7 SCML1 CDKL5 PHKA2 ENSG00000286724 PDHA1 SH3KBP1 BCLAF3 EIF1AX RPS6KA3 PRDX4 ACOT9 SAT1 SAT1-DT LOC127933115 CXorf58 APOO KLHL15 EIF2S3
POLA1 GK TAB3 TMEM47 DYNLT3 RPGR ENSG00000238123 CXorf38 MED14 ENSG00000234636 USP9X ENSG00000223714 DDX3X CASK FUNDC1 ZNF674-AS1 ZNF674 CHST7 SLC9A7 RP2 NDUFB11 RBM10 UBA1 CDK16 USP11
ARAF ENSG00000289890 TIMP1 UXT UXT-AS1 ZNF81 EBP ENSG00000286268 TBC1D25 RBM3 AC115618.1 WDR13 WAS SUV39H1 HDAC6 TFE3 CCDC120 WDR45 ENSG00000289245 MAGIX PLP2 SYP PPP1R3F ENSG00000286181 ENSG00000290184
USP27X-DT USP27X CLCN5 NUDT10 KANTR IQSEC2 HSD17B10 HUWE1 GNL3L MAGED2 RRAGB AMER1 AL356317.2 OPHN1 EDA DLG3 DLG3-AS1 ERCC6L RPS4X JPX ENSG00000274430 ENSG00000276784 SLC16A2 RLIM APOOL
BEX4 TCEAL1 FAM199X ACSL4 ENSG00000289365 TMEM164 AMOT WDR44 DOCK11 IL13RA1 SLC25A5 SLC25A5-AS1 SOWAHD LAMP2 CUL4B C1GALT1C1 XIAP UTP14A RBMX2 FIRRE STK26 RAP2C RAP2C-AS1 MBNL3 HS6ST2
GPC4 HPRT1 RTL8C RTL8A SMIM10L2B ZNF449 ZNF75D MMGT1 SLC9A6 MAP7D3 HTATSF1 ENSG00000291054 FMR1 FMR1-AS1 ENSG00000274086 IDS EOLA1 EOLA1-DT ENSG00000241489 MTM1 VMA21 AF274853.1 ENSG00000063587 TREX2 HAUS7
ENSG00000260081 CCNQ ABCD1 BCAP31 SRPK3 L1CAM NAA10 TMEM187 IRAK1 MIR718 MECP2 FLNA EMD RPL10 ATP6AP1 ATP6AP1-DT SLC10A3 FAM3A G6PD IKBKG DKC1 MPP1 CMC4 BRCC3 MTCP1
SPRY3 TMLHE
